# cellular oxidant detoxification

Organism: Saccharomyces cerevisiae S288C
Source: Gene Ontology annotations
Aspect: biological process
Evidence codes: IEA electronic annotation

Any process carried out at the cellular level that reduces or removes the toxicity superoxide radicals or hydrogen peroxide.

Genes annotated directly: involved in, IEA (20):
AHP1 CCP1 DOT5 ECM4 GLR1 GPX1 GPX2 GRX1 GRX2 GRX6 GRX7 GRX8 GTO1 GTT1 HYR1 PRX1 SRX1 TSA1 TSA2 URE2

Further genes annotated to more specific terms (11):
CUP1-1, CCS1, TRR1, TRR2, CTA1, MRP1, CUP1-2, SOD1, RSM26, SOD2, CTT1

Identifier: GO:0098869
Parent terms: is a cellular detoxification
Child terms with annotated genes: removal of superoxide radicals (11)
